# rod like larval lethal

Organism: Caenorhabditis elegans
Source: WormBase phenotype annotations

Animals die as rigid, rod-like larva. In C. elegans this defect is often caused by the misspecification of the excretory duct cell.

Genes whose perturbation gives this phenotype (18):
- bus-19 (VTT domain-containing protein): (allele) WB:WBVar00145049; (allele) WB:WBVar00145057
- egg-6 (Leucine-rich repeat-containing protein egg-6): (allele) WBPaper00040698
- eor-2 (EOR-2): (allele) WBPaper00057073
- ksr-1 (Kinase suppressor of Ras A): (allele) WBPaper00031487
- ksr-2 (Kinase suppressor of Ras B): (RNAi) WBPaper00005155
- let-23 (Receptor tyrosine-protein kinase let-23;receptor protein-tyrosine kinase): (allele) WBPaper00000762; (allele) WB:WBVar00248885; (allele) WB:WBVar00248889
- let-60 (Ras protein let-60): (allele) WBPaper00039902; (allele) WB:WBVar00241944
- let-653 (Protein let-653): (allele) WBPaper00049934
- let-765 (Protein strawberry notch homolog): (RNAi) WBPaper00036029
- lin-3 (EGF-like domain-containing protein;Protein lin-3): (allele) WBPaper00000762; (allele) WBPaper00040630
- lin-45 (Raf homolog serine/threonine-protein kinase): (allele) WB:WBVar00248908
- lpr-1 (Lipocalin domain-containing protein;Lipocln_cytosolic_FA-bd_dom domain-containing protein): (allele) WBPaper00032973; (allele) WBPaper00050556
- lpr-3 (Lipocalin domain-containing protein): (allele) WBPaper00052963
- mek-2 (Dual specificity mitogen-activated protein kinase kinase mek-2): (allele) WB:WBVar00090280; (allele) WB:WBVar00090317
- mls-2 (Homeobox protein mls-2): (allele) WBPaper00041013
- mpk-1 (Mitogen-activated protein kinase mpk-1): (allele) WB:WBVar00088295
- sem-5 (Sex muscle abnormal protein 5): (allele) WB:WBVar00090339
- vha-5 (V-type proton ATPase 116 kDa subunit a 2): (RNAi) WBPaper00028924

Identifier: WBPhenotype:0000411
Parent terms: is a larval body morphology variant; is a larval lethal
